# vesicle membrane

Organism: Mus musculus
Source: Gene Ontology annotations
Aspect: cellular component
Further genes annotated only to more specific terms: 1029
Evidence codes: IBA biological aspect of ancestor; IDA direct assay; IEA electronic annotation; IPI physical interaction; ISO sequence orthology; ISS sequence or structural similarity

The lipid bilayer surrounding any membrane-bounded vesicle in the cell.

Genes annotated directly (24):
- Acp3 (acid phosphatase 3): located in, IDA (part of growth cone; part of spinal cord; part of sensory neuron of dorsal root ganglion; part of pain receptor cell) PMID:18940592
- Anxa4 (annexin A4): is active in, IBA | located in, IEA; ISO
- Aspscr1 (ASPSCR1 tether for SLC2A4, UBX domain containing): is active in, IBA | located in, IDA PMID:14562105
- Atp13a2 (ATPase type 13A2): located in, IDA (part of cerebral cortex neuron; part of neuronal cell body; part of cerebral cortex neuron; part of neuron projection) PMID:22186024; IEA | part of, IDA PMID:22186024
- Atp13a3 (ATPase type 13A3): located in, IEA
- Baiap2l2 (BAI1-associated protein 2-like 2): located in, ISS; IEA; ISO
- Clcn3 (chloride channel, voltage-sensitive 3): located in, ISS; ISO
- Fndc3a (fibronectin type III domain containing 3A): located in, IDA (part of spermatid; part of testis) PMID:16904100; IDA (part of Leydig cell; part of testis) PMID:16904100
- Gbp2 (guanylate binding protein 2): is active in, ISO | located in, ISO
- Gbp2b (guanylate binding protein 2b): is active in, ISO | located in, ISO
- Gipc1 (GIPC PDZ domain containing family, member 1): located in, IDA PMID:15975910
- Grb2 (growth factor receptor bound protein 2): located in, IDA PMID:12147689
- Myo6 (myosin VI): located in, IPI with Gipc1 PMID:15975910
- Nck1 (non-catalytic region of tyrosine kinase adaptor protein 1): located in, IDA PMID:12147689; IEA
- Nck2 (non-catalytic region of tyrosine kinase adaptor protein 2): located in, IDA PMID:12147689; IEA
- Pikfyve (phosphoinositide kinase, FYVE type zinc finger containing): located in, IDA PMID:9858586; IEA
- Slc26a6 (solute carrier family 26, member 6): located in, IDA PMID:16141316; IDA PMID:16532010
- Slc28a2 (solute carrier family 28 (sodium-coupled nucleoside transporter), member 2): located in, ISO
- Slc28a2b (solute carrier family 28 member 2b): located in, ISO
- Slc2a4 (solute carrier family 2 (facilitated glucose transporter), member 4): located in, ISO; IEA
- Slc4a11 (solute carrier family 4, sodium bicarbonate transporter-like, member 11): located in, ISO; IEA
- Synj1 (synaptojanin 1): located in, ISS
- Traf2 (TNF receptor-associated factor 2): located in, IDA PMID:18952128
- Was (Wiskott-Aldrich syndrome): located in, IDA PMID:12147689

Genes annotated directly: located in, IEA; ISO (4):
- Slc30a4 (solute carrier family 30 (zinc transporter), member 4)
- Appl1 (adaptor protein, phosphotyrosine interaction, PH domain and leucine zipper containing 1)
- Rab21 (RAB21, member RAS oncogene family)
- Dgkq (diacylglycerol kinase, theta)

Genes annotated directly: is active in, IBA (11):
- Anxa1 (annexin A1)
- Anxa10 (annexin A10)
- Anxa11 (annexin A11)
- Anxa13 (annexin A13)
- Anxa2 (annexin A2)
- Anxa3 (annexin A3)
- Anxa5 (annexin A5)
- Anxa6 (annexin A6)
- Anxa7 (annexin A7)
- Anxa8 (annexin A8)
- Anxa9 (annexin A9)

Identifier: GO:0012506
Parent terms: is a organelle membrane; part of vesicle
Child terms with annotated genes: cytoplasmic vesicle membrane (1050)
